microRNA set: regulation of cytochrome-c oxidase activity (GO:1904959)
Species: Homo sapiens
Database: miEAA, GO Annotations indirect mature

microRNAs (131):
- hsa-miR-106b-3p
- hsa-miR-10a-5p
- hsa-miR-1183
- hsa-miR-1249-5p
- hsa-miR-1275
- hsa-miR-1296-3p
- hsa-miR-1321
- hsa-miR-141-3p
- hsa-miR-149-3p
- hsa-miR-149-5p
- hsa-miR-181b-2-3p
- hsa-miR-181b-3p
- hsa-miR-193b-3p
- hsa-miR-193b-5p
- hsa-miR-200a-3p
- hsa-miR-2276-5p
- hsa-miR-2355-5p
- hsa-miR-25-3p
- hsa-miR-30a-5p
- hsa-miR-3120-5p
- hsa-miR-3126-5p
- hsa-miR-3170
- hsa-miR-34b-3p
- hsa-miR-361-3p
- hsa-miR-3667-3p
- hsa-miR-3679-3p
- hsa-miR-378j
- hsa-miR-412-3p
- hsa-miR-4251
- hsa-miR-4256
- hsa-miR-4270
- hsa-miR-432-3p
- hsa-miR-4323
- hsa-miR-4420
- hsa-miR-4433a-3p
- hsa-miR-4433b-3p
- hsa-miR-4441
- hsa-miR-4481
- hsa-miR-4496
- hsa-miR-4510
- hsa-miR-4525
- hsa-miR-4659a-3p
- hsa-miR-4659b-3p
- hsa-miR-4665-5p
- hsa-miR-4723-5p
- hsa-miR-4728-5p
- hsa-miR-4738-3p
- hsa-miR-4739
- hsa-miR-4745-5p
- hsa-miR-4750-3p
- hsa-miR-4756-5p
- hsa-miR-4768-3p
- hsa-miR-4782-5p
- hsa-miR-5010-5p
- hsa-miR-5089-5p
- hsa-miR-518c-5p
- hsa-miR-521
- hsa-miR-539-5p
- hsa-miR-548a-5p
- hsa-miR-548ab
- hsa-miR-548ad-5p
- hsa-miR-548ae-3p
- hsa-miR-548ae-5p
- hsa-miR-548ah-3p
- hsa-miR-548aj-3p
- hsa-miR-548ak
- hsa-miR-548am-3p
- hsa-miR-548am-5p
- hsa-miR-548ap-5p
- hsa-miR-548aq-3p
- hsa-miR-548aq-5p
- hsa-miR-548ar-5p
- hsa-miR-548as-5p
- hsa-miR-548au-5p
- hsa-miR-548ay-5p
- hsa-miR-548b-5p
- hsa-miR-548bb-5p
- hsa-miR-548c-5p
- hsa-miR-548d-5p
- hsa-miR-548h-5p
- hsa-miR-548i
- hsa-miR-548j-3p
- hsa-miR-548j-5p
- hsa-miR-548o-5p
- hsa-miR-548w
- hsa-miR-548x-3p
- hsa-miR-548y
- hsa-miR-559
- hsa-miR-5698
- hsa-miR-5706
- hsa-miR-6085
- hsa-miR-6127
- hsa-miR-6129
- hsa-miR-6130
- hsa-miR-6133
- hsa-miR-619-5p
- hsa-miR-625-5p
- hsa-miR-626
- hsa-miR-6506-5p
- hsa-miR-6734-3p
- hsa-miR-6742-5p
- hsa-miR-6750-5p
- hsa-miR-6754-3p
- hsa-miR-6754-5p
- hsa-miR-6759-3p
- hsa-miR-6760-3p
- hsa-miR-6768-5p
- hsa-miR-6785-5p
- hsa-miR-6793-3p
- hsa-miR-6797-5p
- hsa-miR-6802-3p
- hsa-miR-6813-5p
- hsa-miR-6822-5p
- hsa-miR-6834-5p
- hsa-miR-6839-5p
- hsa-miR-6846-3p
- hsa-miR-6855-5p
- hsa-miR-6856-3p
- hsa-miR-6859-3p
- hsa-miR-6870-5p
- hsa-miR-6875-3p
- hsa-miR-6875-5p
- hsa-miR-6876-3p
- hsa-miR-6883-5p
- hsa-miR-7106-5p
- hsa-miR-7111-5p
- hsa-miR-765
- hsa-miR-766-5p
- hsa-miR-7845-5p
- hsa-miR-8065
- hsa-miR-921
